GO term: triglyceride binding
Species: Mus musculus
Database: Gene Ontology annotations
Description: Binding to a triester of glycerol.
Identifier: GO:0017129
Synonyms: triacylglycerol binding
Parent terms: is a lipid binding
Aspect: molecular function
Evidence codes: IDA direct assay; IMP mutant phenotype; ISO sequence orthology

Genes annotated directly (4):
- Fitm1 (fat storage-inducing transmembrane protein 1): enables, IDA PMID:22106267
- Fitm2 (fat storage-inducing transmembrane protein 2): enables, IDA PMID:22106267
- Lpl (lipoprotein lipase): enables, ISO
- Prap1 (proline-rich acidic protein 1): enables, IMP PMID:33168624
